GO term: cellular response to acidic pH
Species: Macaca mulatta
Database: Gene Ontology annotations
Description: Any process that results in a change in state or activity of a cell (in terms of movement, secretion, enzyme production, gene expression, etc.) as a result of a pH stimulus with pH < 7. pH is a measure of the acidity or basicity of an aqueous solution.
Identifier: GO:0071468
Parent terms: is a response to acidic pH; is a cellular response to pH
Aspect: biological process
Evidence codes: IEA electronic annotation

Genes annotated directly: involved in, IEA (16):
GPR68, KCNK4, GPR65, KCNK9, SLC9A1, SCNN1G, RAB11B, PKD2L1, SCNN1A, LOC694289, KCNK3, GPR4, GNAQ, SCNN1B, TRPV1, SCNN1D
